Organism: Homo sapiens
Source: Enrichr library Rare Diseases GeneRIF Gene Lists
Set type: genes associated with a disease
Resource: https://www.ncbi.nlm.nih.gov/gene/about-generif

Genes (16):
- ZIC4 (Zic family zinc finger 4)
- IGF2 (insulin like growth factor 2)
- TPO (thyroid peroxidase)
- KCNJ11 (potassium inwardly rectifying channel subfamily J member 11)
- ZIC1 (Zic family zinc finger 1)
- GPC3 (glypican 3)
- PLAGL1 (PLAG1 like zinc finger 1)
- ALG8 (ALG8 alpha-1,3-glucosyltransferase)
- KCNQ1OT1 (KCNQ1 opposite strand/antisense transcript 1)
- CDKN1C (cyclin dependent kinase inhibitor 1C)
- EHMT1 (euchromatic histone lysine methyltransferase 1)
- GNAS (GNAS complex locus)
- SGCA (sarcoglycan alpha)
- H19 (H19 imprinted maternally expressed transcript)
- MED13L (mediator complex subunit 13L)
- NSD1 (nuclear receptor binding SET domain protein 1)

Gene set: Macroglossia
